Gene list: MP:0010466 vascular ring
Species: Mus musculus
Database: Enrichr library MGI Mammalian Phenotype 2017
Set type: genes associated with a phenotype

Genes (21):
Plxnd1, Ndst1, Foxh1, Qsox1, Pigv, Amn, Lrp2, Dnah5, Pcsk5, Lama5, Cited2, Prdm1, Pdgfrb, Ermp1, Cfc1, Slit2, Dnah11, Dnm2, Ephb4, Ltbp1, Eya1
